Organism: Homo sapiens
Source: Enrichr library Rummagene kinases
Set type: gene sets mined from supplementary tables of open-access papers
Resource: https://rummagene.com/

Genes (607):
AATF, ABCF1, ABRAXAS1, ACAT2, ACSL4, ADNP, ADSL, AGPAT5, AHCY, AHCYL1, AIFM1, AIMP2, AIP, ALDH7A1, ALKBH3, AMOT, AMZ2, ANGPT1, ANP32A, ANP32CP, ANXA2, ANXA2P2, AP1S2, AP3B1, APEX1,
APLP2, APOO, APRT, ARF1, ARFGEF2, ARPC5, ARPP19, ASAP1, ASPH, ATG3, ATIC, ATP11C, ATP5F1B, ATP5F1E, ATP5F1EP2, ATP5MC2, AURKA, BCAT1, BCCIP, BMP7, BMS1, BRD4, BRD7, BRI3, BTAF1,
BTF3, BZW2, C1QBP, CACYBP, CALM1, CALR, CALU, CANX, CARS2, CASK, CBS, CCDC137, CCDC160, CCT2, CCT3, CCT4, CCT5, CCT6A, CCT8, CD81, CDH7, CDK12, CDK6, CEBPG, CECR2,
CEMIP2, CEP250, CHCHD2, CHCHD2P9, CHCHD3, CHD1, CHD4, CHD6, CHMP4B, CHMP4BP1, CHORDC1, CLIC4, CLTA, CNBP, CNN3, CNPY1, CNTN4, CPNE1, CPSF2, CRABP1, CRABP2, CSE1L, CSNK1G3, CTBP2, CTNNBL1,
CTPS1, CTPS2, CYC1, DCP2, DCTPP1, DDX1, DDX17, DDX18, DDX21, DDX27, DDX42, DDX5, DECR1, DHX9, DIDO1, DLG3, DLGAP4, DNAJA1, DNMT1, DNTTIP1, DPM1, DPPA4, DSP, DTX4, DTYMK,
DYNC2I2, DYNLRB1, EBNA1BP2, EDF1, EEF2, EFNB1, EFNB2, EHMT2, EIF1, EIF2S2, EIF2S3, EIF2S3B, EIF3A, EIF3B, EIF3D, EIF3J, EIF3K, EIF3M, EIF4G1, EIF6, ELOVL2, ELOVL6, EMC4, EML4, EN1,
ENOX2, EPB41, EPB41L2, EPHA4, EPHA7, ERGIC3, FABP7, FAM216A, FAM217B, FAM89A, FDPS, FERMT2, FGD4, FGF10, FGF13, FGF17, FGF18, FGFBP3, FHL1, FHOD3, FKBP5, FREM1, FSTL1, FTL, FZD2,
G3BP2, GCAT, GHITM, GID8, GIGYF2, GJA1, GLRX3, GMPS, GNAS, GNL3, GNPDA1, GNPNAT1, GOT2, GPALPP1, GPATCH4, GREB1L, GRIPAP1, GSPT1, GSS, GTF2H5, GTF3C4, H1-10, H1-2, H1-3, H1-4,
H2AC7, H2BC13, H3-3A, H3-5, HDGF, HDLBP, HES5, HINT1, HINT2, HM13, HMGA1, HMGN1, HMGN2, HNRNPA2B1, HNRNPD, HNRNPF, HNRNPH3, HNRNPM, HNRNPU, HOXB2, HPRT1, HS6ST2, HSBP1, HSP90AA1, HSP90AA4P,
HSP90AB1, HSP90AB3P, HSP90B1, HSP90B2P, HSPA4, HSPA8, HSPA9, HSPD1, HSPH1, HTATSF1, HUNK, HYOU1, IARS1, IARS2, IFI44, IFI44L, IGBP1, IGBP1C, IGDCC3, IGF2BP1, IGFBP2, ILF3, IMMT, IMPACT, IPO5,
IPO7, ISM1, ITCH, ITSN1, JAG1, JMJD1C, KDM1A, KDM5B, KIF2A, KNOP1, LAMB1, LAPTM4B, LARP4, LAS1L, LDHA, LDHB, LHFPL2, LIN28A, LMO3, LRIF1, LRIG3, LRPPRC, LSM14B, LSM4, LTV1,
LUZP1, M6PR, MANBAL, MAP3K13, MAP7D3, MCM3, MDC1, MDN1, MED18, MEIS1, MEIS2, MEOX1, METAP2, METRN, MGST1, MLLT6, MME, MMGT1, MORF4L2, MOSPD1, MRGBP, MRPL13, MRPL32, MRPS15, MRPS21,
MRPS25, MRPS26, MT-ATP8, MT-CYB, MT-ND4L, MYCN, MYH10, NAA11, NACA, NAP1L1, NASP, NCBP2, NCBP2L, NCOA6, NDUFB9, NDUFS5, NDUFS6, NEFL, NELFCD, NES, NETO2, NFIA, NFIB, NKX2-8, NLRP2,
NLRP7, NOL11, NOLC1, NOP14, NOP53, NOP56, NPC2, NR2F1, NR6A1, NRIP1, NUCLEOLIN, NUDC, NUDCD1, NUDT2, NUFIP2, OLA1, OSBPL1A, PA2G4, PABIR2, PABPC4, PAICS, PAK2, PAPOLA, PAPPA, PARK7,
PARP1, PCM1, PDCD11, PDCD5, PDRG1, PEBP1, PFDN4, PHB1, PHF20, PHF6, PIR, PITPNB, PJA1, PKIB, PKIG, PLIN2, PLP1, PLS3, PLXNA2, PNO1, POLA1, POLR2B, POU3F2, POU3F3, PPAT,
PPID, PRDX1, PRDX4, PRKDC, PRMT8, PRPF6, PRRC2C, PRTG, PSMA3, PSMA4, PSMA7, PSMB1, PSMB7, PSMD2, PSMD4, PSMD8, PTCD3, PTGES3, PTPN1, PTPRF, PTX3, PUM3, PUS7, PYM1, QPRT,
RAB10, RAB1A, RAB5IF, RABEPK, RACK1, RAE1, RAI14, RALBP1, RALY, RANBP1, RARS1, RBBP7, RBM39, RBMX, RCN1, RGS10, RIDA, RIOK2, RIPOR2, ROMO1, RPL10A, RPL11, RPL12, RPL13, RPL13A,
RPL14, RPL18, RPL19, RPL22, RPL3, RPL35A, RPL36, RPL36A, RPL36AL, RPL37, RPL37A, RPL37AP8, RPL39L, RPL4, RPL5, RPL7A, RPL8, RPLP0, RPLP0P6, RPLP1, RPLP2, RPN2, RPS12, RPS13, RPS15A,
RPS16, RPS19, RPS21, RPS23, RPS24, RPS5, RPS6, RPS8, RRP12, RRP1B, RSL1D1, RSRP1, RTF2, RTRAF, RUVBL1, S1PR3, SACS, SAFB, SALL4, SAT1, SCAND1, SCML2, SDAD1, SERINC3, SINHCAF,
SLC25A3, SLC30A9, SLIRP, SMARCA1, SMARCA5, SMARCC1, SMG6, SMOC1, SMU1, SNAP23, SNRNP48, SNRPD1, SNRPD3, SNRPF, SOD1, SORBS2, SPAG9, SPINK5, SPTLC1, SREK1, SRP54, SRPK1, SRRT, SRSF3, SSB,
SSBP1, SSR3, SSRP1, STAU1, STIP1, STK24, STK26, STK4, STOML2, SUGT1, SYAP1, SYT4, TAF10, TAF9, TARS1, TASOR2, TCEAL1, TCF7L2, TCP1, TEX30, TGIF2, THOC7, TIAL1, TIAM1, TIMCC,
TIMELESS, TIMMDC1, TIMP1, TKT, TMEM106C, TMEM158, TMEM258, TMX1, TNFAIP2, TOMM20, TOMM34, TOMM70, TOP1, TOX3, TP53RK, TPD52L2, TPM2, TPM3, TPM4, TPT1, TPT1P8, TRAP1, TRIAP1, TRIM71, TRMT6,
TSPAN18, TSR1, TXLNG, TXNL1, TXNL4A, TXNRD1, UBA2, UBAP2, UBB, UBE2C, UBE2N, UBE2NL, UBE2Q1, UBE3A, UMPS, UQCC2, URI1, USP14, USP51, USP7, USP9X, UTP14A, UTP14C, VAPB, VBP1,
VCAN, VCL, VCP, VDAC1, VPS36, WASF3, WDR12, WDR36, WDR43, XPOT, XRCC5, XRCC6, YBX3, YWHAB, YWHAE, ZBTB21, ZC3H14, ZC3H18, ZCCHC7, ZFR, ZMYND8, ZNF217, ZNF24, ZNF280C, ZNF486,
ZNF506, ZNF608, ZNF679, ZNF706, ZNF722, ZNF735, ZNF880

Set: PMC6522948-mmc3.xlsx-All Genome-Differentially Expressed Genes Identified When Comparing LRRK2-WT And LRRK2-G2019S LRRK2
Study: PMC6522948
